Organism: Homo sapiens
Source: Enrichr library PFOCR Pathways 2023
Set type: genes read from a pathway figure of a published paper
Resource: https://pfocr.wikipathways.org/

Genes (9):
ACO2, GAPDH, GAPDH-PS15, GPI, HK1, IDH2, OGDH, PIGQ, PKM

Gene set: PMC5362412 F9
Study: PMC5362412
